Organism: Homo sapiens
Source: Enrichr library Achilles fitness
Set type: genes whose shRNA knockdown changes the fitness of a cancer cell line more than in other lines
Resource: http://www.broadinstitute.org/achilles

Fitness increased (61):
- RAB17 (RAB17, member RAS oncogene family)
- GALNT6 (polypeptide N-acetylgalactosaminyltransferase 6)
- YPEL2 (yippee like 2)
- DDX52 (DExD-box helicase 52)
- NUP54 (nucleoporin 54)
- BRD8 (bromodomain containing 8)
- CLSTN2 (calsyntenin 2)
- CTR9 (CTR9 component of Paf1/RNA polymerase II complex)
- PUF60 (poly(U) binding splicing factor 60)
- SULT1C4 (sulfotransferase family 1C member 4)
- SRY (sex determining region Y)
- HOXA10 (homeobox A10)
- MMP24 (matrix metallopeptidase 24)
- PSMB5 (proteasome 20S subunit beta 5)
- TAOK1 (TAO kinase 1)
- PSMD3 (proteasome 26S subunit, non-ATPase 3)
- AFF4 (ALF transcription elongation factor 4)
- RABIF (RAB interacting factor)
- TUBD1 (tubulin delta 1)
- DCP1A (decapping mRNA 1A)
- POLA2 (DNA polymerase alpha 2, accessory subunit)
- NCOA2 (nuclear receptor coactivator 2)
- SENP3 (SUMO specific peptidase 3)
- CKAP5 (cytoskeleton associated protein 5)
- PPIL1 (peptidylprolyl isomerase like 1)
- PSMC2 (proteasome 26S subunit, ATPase 2)
- PSMB3 (proteasome 20S subunit beta 3)
- NUP58 (nucleoporin 58)
- SIN3A (SIN3 transcription regulator family member A)
- DBH (dopamine beta-hydroxylase)
- KRT19 (keratin 19)
- PAWR (pro-apoptotic WT1 regulator)
- BRWD1 (bromodomain and WD repeat domain containing 1)
- GNAI2 (G protein subunit alpha i2)
- MTHFD1L (methylenetetrahydrofolate dehydrogenase (NADP+ dependent) 1 like)
- G6PC2 (glucose-6-phosphatase catalytic subunit 2)
- SNRPB2 (small nuclear ribonucleoprotein polypeptide B2)
- SRBD1 (S1 RNA binding domain 1)
- MAN2B2 (mannosidase alpha class 2B member 2)
- OR3A1 (olfactory receptor family 3 subfamily A member 1)
- ZSCAN31 (zinc finger and SCAN domain containing 31)
- ETV6 (ETS variant transcription factor 6)
- NIN (ninein)
- ADAMTS6 (ADAM metallopeptidase with thrombospondin type 1 motif 6)
- PCDH15 (protocadherin related 15)
- PGM5 (phosphoglucomutase 5)
- CCNC (cyclin C)
- HK3 (hexokinase 3)
- LGI1 (leucine rich glioma inactivated 1)
- CSE1L (chromosome segregation 1 like)
- EMSY (EMSY transcriptional repressor, BRCA2 interacting)
- ZIC5 (Zic family zinc finger 5)
- KDM4C (lysine demethylase 4C)
- SLC6A9 (solute carrier family 6 member 9)
- PCDHB9 (protocadherin beta 9)
- SPR (sepiapterin reductase)
- SLC37A1 (solute carrier family 37 member 1)
- SLC39A13 (solute carrier family 39 member 13)
- IGFBP5 (insulin like growth factor binding protein 5)
- NES (nestin)
- INKA2 (inka box actin regulator 2)

Fitness decreased (98):
- AASDHPPT (aminoadipate-semialdehyde dehydrogenase-phosphopantetheinyl transferase)
- AGO2 (argonaute RISC catalytic component 2)
- AKR7A2P1 (AKR7A2 pseudogene 1)
- AQP12A (aquaporin 12A)
- ARAP3 (ArfGAP with RhoGAP domain, ankyrin repeat and PH domain 3)
- ATP6V1B2 (ATPase H+ transporting V1 subunit B2)
- AUP1 (AUP1 lipid droplet regulating VLDL assembly factor)
- CCL25 (C-C motif chemokine ligand 25)
- CD58 (CD58 molecule)
- CDK9 (cyclin dependent kinase 9)
- CHRNB2 (cholinergic receptor nicotinic beta 2 subunit)
- CLEC4F (C-type lectin domain family 4 member F)
- COG2 (component of oligomeric golgi complex 2)
- CPN1 (carboxypeptidase N subunit 1)
- CYB561 (cytochrome b561)
- CYBA (cytochrome b-245 alpha chain)
- CYLD (CYLD lysine 63 deubiquitinase)
- DLG4 (discs large MAGUK scaffold protein 4)
- DRD4 (dopamine receptor D4)
- EBNA1BP2 (EBNA1 binding protein 2)
- EHMT1 (euchromatic histone lysine methyltransferase 1)
- EPHA4 (EPH receptor A4)
- FBN2 (fibrillin 2)
- FIP1L1 (factor interacting with PAPOLA and CPSF1)
- GALNT3 (polypeptide N-acetylgalactosaminyltransferase 3)
- GALR2 (galanin receptor 2)
- GLYCTK (glycerate kinase)
- GRHL2 (grainyhead like transcription factor 2)
- GRIA2 (glutamate ionotropic receptor AMPA type subunit 2)
- HNF1B (HNF1 homeobox B)
- HOXA9 (homeobox A9)
- JUP (junction plakoglobin)
- KAT5 (lysine acetyltransferase 5)
- KHDRBS1 (KH RNA binding domain containing, signal transduction associated 1)
- KIFC1 (kinesin family member C1)
- KRT1 (keratin 1)
- LAMA2 (laminin subunit alpha 2)
- MAP3K8 (mitogen-activated protein kinase kinase kinase 8)
- MAP4K2 (mitogen-activated protein kinase kinase kinase kinase 2)
- MAPK4 (mitogen-activated protein kinase 4)
- MED12 (mediator complex subunit 12)
- MED9 (mediator complex subunit 9)
- METRN (meteorin, glial cell differentiation regulator)
- MKX (mohawk homeobox)
- MXRA5 (matrix remodeling associated 5)
- MYL12A (myosin light chain 12A)
- MYL12B (myosin light chain 12B)
- NEK1 (NIMA related kinase 1)
- NFRKB (nuclear factor related to kappaB binding protein)
- NUCKS1 (nuclear casein kinase and cyclin dependent kinase substrate 1)
- OR1B1 (olfactory receptor family 1 subfamily B member 1)
- OR2L13 (olfactory receptor family 2 subfamily L member 13)
- PAFAH1B1 (platelet activating factor acetylhydrolase 1b regulatory subunit 1)
- PAQR5 (progestin and adipoQ receptor family member 5)
- PARP10 (poly(ADP-ribose) polymerase family member 10)
- PCDHGA5 (protocadherin gamma subfamily A, 5)
- PEBP4 (phosphatidylethanolamine binding protein 4)
- PFAS (phosphoribosylformylglycinamidine synthase)
- PGF (placental growth factor)
- POU5F1 (POU class 5 homeobox 1)
- POU5F1B (POU class 5 homeobox 1B)
- PPP2CA (protein phosphatase 2 catalytic subunit alpha)
- PPP2R2D (protein phosphatase 2 regulatory subunit Bdelta)
- PPP6C (protein phosphatase 6 catalytic subunit)
- PRPF38A (pre-mRNA processing factor 38A)
- PSMC4 (proteasome 26S subunit, ATPase 4)
- PSMD2 (proteasome 26S subunit ubiquitin receptor, non-ATPase 2)
- PTPN11 (protein tyrosine phosphatase non-receptor type 11)
- PTPRF (protein tyrosine phosphatase receptor type F)
- RAB10 (RAB10, member RAS oncogene family)
- RAB1B (RAB1B, member RAS oncogene family)
- RAB28 (RAB28, member RAS oncogene family)
- RBBP4 (RB binding protein 4, chromatin remodeling factor)
- RETSAT (retinol saturase)
- RHOV (ras homolog family member V)
- RNF168 (ring finger protein 168)
- SLC10A4 (solute carrier family 10 member 4)
- SLC16A7 (solute carrier family 16 member 7)
- SLC18B1 (solute carrier family 18 member B1)
- SLC4A7 (solute carrier family 4 member 7)
- SMARCA4 (SWI/SNF related BAF chromatin remodeling complex subunit ATPase 4)
- SMU1 (SMU1 DNA replication regulator and spliceosomal factor)
- SOX10 (SRY-box transcription factor 10)
- STK32A (serine/threonine kinase 32A)
- TAF11 (TATA-box binding protein associated factor 11)
- TBX3 (T-box transcription factor 3)
- TCEA3 (transcription elongation factor A3)
- TEAD1 (TEA domain transcription factor 1)
- TFG (trafficking from ER to golgi regulator)
- TFRC (transferrin receptor)
- TRAF3 (TNF receptor associated factor 3)
- UBR2 (ubiquitin protein ligase E3 component n-recognin 2)
- VAPA (VAMP associated protein A)
- WDR18 (WD repeat domain 18)
- XYLT2 (xylosyltransferase 2)
- ZBTB22 (zinc finger and BTB domain containing 22)
- ZNF135 (zinc finger protein 135)
- ZNF573 (zinc finger protein 573)

Gene set: OE33-oesophagus
